GO term: N-acetylgalactosamine kinase activity
Species: Bos taurus
Database: Gene Ontology annotations
Description: Catalysis of the reaction: ATP + N-acetyl-D-galactosamine = ADP + N-acetyl-alpha-D-galactosamine 1-phosphate.
Identifier: GO:0033858
Parent terms: is a phosphotransferase activity, alcohol group as acceptor; is a carbohydrate kinase activity
Aspect: molecular function
Evidence codes: IEA electronic annotation

Genes annotated directly (1):
- GALK2 (galactokinase 2): enables, IEA
